# Ardeparin Action Pathway

Organism: Rattus norvegicus
Source: SMPDB, Enrichment Map gene sets
Note: members projected from human orthologs

Genes (19):
Col1a1, F10, F12, F13a1, F13b, F2, F3, F7, F8, F9, Fga, Fgb, Fgg, Ggcx, Klkb1, Plat, Plg, Serpinc1, Vkorc1

Identifier: SMP0000275
